Organism: Mus musculus
Source: Enrichr library MGI Mammalian Phenotype Level 4 2024
Set type: genes associated with a phenotype
Resource: http://www.informatics.jax.org/

Genes (33):
- Akt2 (Akt serine/threonine kinase 2)
- Bmp15 (bone morphogenetic protein 15)
- Brip1 (BRCA1 interacting protein C-terminal helicase 1)
- Cav1 (caveolin 1, caveolae protein)
- Cdh5 (cadherin 5)
- CGB1
- Cyp19a1 (cytochrome P450, family 19, subfamily a, polypeptide 1)
- Esr1 (estrogen receptor 1 (alpha))
- Fanca (Fanconi anemia, complementation group A)
- Fancl (Fanconi anemia, complementation group L)
- Fmr1 (fragile X messenger ribonucleoprotein 1)
- Foxc1 (forkhead box C1)
- Fshr (follicle stimulating hormone receptor)
- Gadd45g (growth arrest and DNA-damage-inducible 45 gamma)
- Gdf9 (growth differentiation factor 9)
- Gja1 (gap junction protein, alpha 1)
- Hoxa5 (homeobox A5)
- Kiss1 (KiSS-1 metastasis-suppressor)
- Kit (Kit proto-oncogene receptor tyrosine kinase)
- Mos (Mos proto-oncogene, serine/threonine kinase)
- Msh5 (mutS homolog 5)
- Nobox (NOBOX oogenesis homeobox)
- Nr1h3 (nuclear receptor subfamily 1, group H, member 3)
- Pcsk6 (proprotein convertase subtilisin/kexin type 6)
- Pdcd4 (programmed cell death 4)
- Ranbp9 (RAN binding protein 9)
- Rspo2 (R-spondin 2)
- Spata22 (spermatogenesis associated 22)
- Taf4b (TATA-box binding protein associated factor 4b)
- Tiparp (TCDD-inducible poly(ADP-ribose) polymerase)
- Trim37 (tripartite motif-containing 37)
- Wdr11 (WD repeat domain 11)
- Ybx2 (Y box protein 2)

Gene list: Ovary Cyst MP:0002016
